Organism: Homo sapiens
Source: Harmonizome dataset PFOCR Pathway Figure Associations 2024
Set type: pathway
Association: protein-pathway associations extracted from figures in published literature
Measurement: association by literature curation

Genes (11):
RUNX1 ALG10 ATF2 PDK1 BCL2 ARNT STAT1 YY1 EGFR HSF2 E2F3

Gene list: PMC2805685__F11
Reconstruct part of KEGG pathway by our method (Pathway Figure Optical Character Recognition, )
Study: PMC2805685
Link: https://pfocr.wikipathways.org/figures/PMC2805685__F11.html
